Gene set: RVH421_SKIN
Species: Homo sapiens
Database: Harmonizome dataset CCLE Cell Line Proteomics
Description: Melanoma cell line (Cancer Cell Line Encyclopedia)
Link: https://depmap.org/portal/cell_line/RVH421_SKIN
Set type: cell line
Association: gene-cell line associations by differential expression of genes across cell lines
Measurement: protein expression by mass spectrometry

Genes (310):
PTPN6, KBTBD2, POLE3, NECAP2, IL16, VTN, BSG, MICU2, LTBR, TMEM70, METTL17, CLIP1, CDKN1B, BAG1, EXOG, UNC13D, UBE2V2, CADM1, CCDC174, KCTD20, TAF12, EVC2, HPS4, CNOT9, PCNX3,
SHOC2, GLDC, PSG1, EMC9, PRCC, ST3GAL1, UBR4, SFXN5, RBFA, COPRS, ROMO1, PTP4A1, POLR3E, HLCS, DHX36, TMEM9, ZNF143, SIRT6, COX6B1, CYP4F12, YLPM1, SELENOM, C19orf47, TRAF4, SLC25A16,
TSEN2, IFT56, KDM5D, SUB1, DCP1A, ZNF845, SF3B5, MDH2, SUV39H1, BRWD1, KRT14, RPL15, CMTM7, PSMD12, TBC1D20, MANBAL, EXTL2, SLC35E1, USP10, ACACA, ERCC5, SPTAN1, MCM4, USP33, TMEM219,
BAG4, NPEPPS, C1orf198, ACD, KRT85, TOM1L1, AGO3, SLC12A5, TRAPPC2, SRC, DPEP1, PPP1R13L, UBIAD1, RRP36, ETF1, RHOF, TRAK1, AP1M2, PALM, BOLA3, YTHDF2, U2SURP, MYBBP1A, MANF, CDCA7,
IPO13, SLC61A1, SNAPC4, UBE2V1, NTPCR, SORL1, ENAH, SLC39A8, DNAJC6, GDAP2, CORO2A, SLC8A1, ZNRF2, UBE2J2, XPR1, DUSP22, GTF3C6, RSRC1, RERE, STK25, NAGA, CIZ1, C2orf68, CES1, RAI14,
ANKRD16, DYNLT3, SRP14, PRPF3, RAPGEF2, PDZD11, CMTM6, CRTC3, DEAF1, SELENOT, BTBD1, CFB, CNTN1, TUFM, DIS3, DDRGK1, COLGALT2, FUBP1, ARHGAP25, CXCR4, SLC6A6, YEATS2, BRD3, TRAK2, UTP18,
HDAC9, MLH1, ST7, VAPA, TOMM20, VPS33A, ALB, BECN1, ALKBH3, YES1, ACTL8, ADIPOR1, SLF2, MPC2, STEAP3, RNF181, MND1, PTMA, MAGEC2, RPL10, VPS26B, SMARCB1, RPS16, VDAC2, NIT2,
BIRC5, SDC1, FHL2, FBXL17, CALML3, CNNM4, NSUN5, PARP16, CHEK1, JADE2, DYNC1LI1, SUN1, RPL6, HSP90B2P, VTI1A, PLAA, RBM38, PAFAH2, DNAJA2, SYK, TUBG2, APOH, ACSL4, SLC25A25, UBE2Q1,
RIN2, H2AC18, JARID2, NIT1, VHL, RNF220, PDE4D, TCERG1, VCAN, AUH, APEH, SETDB1, TMED4, AATF, GCAT, INO80C, RPL14, CTAGE15, RBM4, NUP188, FOXP1, INSL6, FAF2, MRPS30, ABRAXAS2,
CSNK2B, EIF4A2, C1orf35, SGCE, MRPS16, CTSA, TRIP12, ARB2A, AGO1, NR2C2, OLA1, HABP2, WDR46, ARL13B, UQCRC2, TMEM98, ATP6V0D1, C18orf32, CBX3, GPHN, MBNL2, WDFY1, MON1B, GBP3, DRAP1,
HAT1, ITGA6, CETN2, PRKACB, TBL1X, FRMD6, SASH3, ARPC1A, TIMM10, LY75, MRGBP, MMGT1, UEVLD, PLS1, SUPT16H, POMK, POLR2A, KRT6A, TRIM13, HNRNPD, MANEAL, ZBTB35, PTBP3, RLIM, CLCN5,
KRT17, CINP, MRPL57, ARGLU1, VSIG10, PPP2R5D, PLEKHG3, PLEC, ZBTB33, PPIE, TSPAN9, NGFR, ZNF326, CCDC12, TRPC1, CTNNBIP1, FOXA1, FOXJ3, ADAT1, CKMT1A, RNGTT, OIP5, BMPR2, SIK3, RRP15,
KCTD3, TRPS1, ATL2, ACADS, VANGL1, RCAN3, MYL6B, PABPC4, MED8, AP3D1
